Organism: Mus musculus
Source: miEAA, GO Annotations indirect mature

microRNAs (73):
mmu-miR-18a-5p, mmu-miR-1a-3p, mmu-miR-15a-5p, mmu-miR-124-5p, mmu-miR-5126, mmu-miR-3109-3p, mmu-miR-362-5p, mmu-miR-17-5p, mmu-miR-29a-3p, mmu-miR-709, mmu-miR-3102-3p, mmu-miR-541-5p, mmu-miR-9-5p, mmu-miR-133a-3p, mmu-miR-5127, mmu-miR-466i-3p, mmu-miR-377-3p, mmu-miR-3102-5p, mmu-miR-425-5p, mmu-miR-3971, mmu-miR-466f, mmu-miR-344f-5p, mmu-miR-693-3p, mmu-miR-106b-5p, mmu-miR-466q,
mmu-miR-30e-5p, mmu-miR-494-3p, mmu-miR-153-3p, mmu-miR-143-3p, mmu-miR-223-3p, mmu-miR-448-3p, mmu-miR-297a-5p, mmu-miR-150-5p, mmu-miR-466l-5p, mmu-miR-378a-3p, mmu-miR-362-3p, mmu-miR-29b-3p, mmu-miR-1968-5p, mmu-miR-488-3p, mmu-miR-23a-3p, mmu-miR-466m-5p, mmu-miR-136-5p, mmu-miR-466n-5p, mmu-miR-138-5p, mmu-miR-3095-3p, mmu-miR-3065-5p, mmu-miR-455-3p, mmu-miR-7b-5p, mmu-miR-466d-5p, mmu-miR-694,
mmu-miR-3090-5p, mmu-miR-324-3p, mmu-miR-466i-5p, mmu-miR-471-3p, mmu-miR-329-3p, mmu-miR-340-5p, mmu-miR-3076-5p, mmu-miR-34b-5p, mmu-miR-24-3p, mmu-miR-669m-5p, mmu-miR-466k, mmu-miR-181a-5p, mmu-miR-23b-3p, mmu-miR-504-5p, mmu-miR-224-5p, mmu-miR-125b-2-3p, mmu-miR-466j, mmu-miR-1941-5p, mmu-miR-466h-5p, mmu-miR-346-3p, mmu-miR-696, mmu-miR-1843a-5p, mmu-miR-3069-3p

microRNA set: positive regulation of myelination (GO:0031643)
